Organism: Danio rerio
Source: FishEnrichr library Phenotype GeneRIF Predicted zscore
Set type: genes predicted for the term from their co-expression with genes already linked to it

Genes (87):
wwtr1 kdr epas1b sele aqp8a.1 angptl2b tnnt2a hspb7 rnf207b myo18ab ltbp3 notch1b lrp5 gpib tgfb3 nppa slit3 jam3b prdm5 foxo4 unc45b tgfb2 kcnh6a plod1a vclb
fgf3 gata5 flncb trim63a lamb1a vgll4b bmp10 il6st ahr2 ppp2r3a dtnba mcamb ephb4a gas6 cav1 alcama hspa12b ccdc80 gata4 rock2a mmp15b foxc1b popdc2 tbx20 nppb
msrb3 lrrc39 adgra2 trpv4 msna fbn3 dysf kank2 gna12a foxc1a tmem88a cmlc1 kdrl flt1 meis1b myh10 myo1cb cdh5 dusp6 myo1ea macf1a mef2ca cdh2 tbx5a dag1
rbm24a gata6 mylk3 igf2b heg1 zeb1b lama5 tie1 add3a col18a1a hmcn2 plekha7a

Gene list: ventricular cardiac muscle tissue morphogenesis
